Organism: Gallus gallus
Source: miRDB v6.0
Method: targets predicted by MirTarget, scored from 50 to 100; a score above 80 is most likely real

Predicted targets, score 80 to 90 (91):
AKR1D1, ATF7IP, BDNF, BRD1, C4orf33, CAB39, CC2D2A, CCNE2, CNKSR3, CNTD1, CNTN4, COMMD8, COPS3, CPN1, CSF1R, CYFIP1, DENND6A, DERA, DHRS3, DSE, E2F3, EGFR, EHMT1, ELAVL2, ETV1,
EXOC1, FGD3, FGF7, GOSR1, GPD1L, GSKIP, HELT, HIBCH, HIVEP2, IMPA1, INPP5F, KCTD2, KCTD9, KDM2A, KDM4A, KDM7A, KIAA0232, KLF3, LOC428499, LRRC59, LSM14A, LTBP1, MACROH2A2, MARCHF1, MARK3,
MMP13, MPEG1, NRG3, PAPLN, PCDH7, PCDH9, PELI3, PICALM, PLCE1, PPP1R36, PRKCD, PSMC3, RC3H1, RCOR1, RHOBTB1, RIC3, RNASET2, RNF123, RSPH10B, SALL1, SLC15A1, SLC25A1, SLC2A12, STRN3, STYK1,
SUDS3, SYT11, TAPT1, TCEANC2, THSD4, TMEM200C, TNFRSF1B, TRMT13, TRPS1, TSPAN2, VEZF1, VIRMA, WWC1, XRN1, ZNF469, ZNF706

Predicted targets, score 90 to 100 (47):
ADAM12 ANKRD10 ARRDC3 ATRNL1 ATXN1L BACH1 CCSER1 CHAF1A CSNK1A1 DYNC1I1 FBP1 FOS FOXI2 GABRA1 GALNT12 GCAT HNRNPAB IFNGR2 ITK JARID2 KDM1B LEPROTL1 LOC101751271 LZTFL1 MBTD1
MX1 NEDD4L PTAR1 RAB5C RADX RELCH RERE RPS6KA5 RREB1 SNX3 SPI1 SSBP2 TANK TLE4 TMEM159 TRAF3 TSHZ3 TSPAN14 VAV3 WEE1 ZNF513 ZNF652

Transcript models since retired from RefSeq, score 80 or more (77):
NM_204601, XM_003640980, XM_004936550, XM_004944286, XM_004949000, XM_015272625, XM_015273517, XM_015275840, XM_015277237, XM_015277389, XM_015277390, XM_015277392, XM_015277822, XM_015278478, XM_015278480, XM_015278482, XM_015280734, XM_015280738, XM_015280742, XM_015280746, XM_015281746, XM_015281748, XM_015281910, XM_015281915, XM_015281918,
XM_015282404, XM_015282415, XM_015283042, XM_015283720, XM_015284056, XM_015284062, XM_015284065, XM_015284199, XM_015284200, XM_015284251, XM_015284800, XM_015284948, XM_015284958, XM_015284968, XM_015285293, XM_015285295, XM_015285296, XM_015285297, XM_015285721, XM_015286386, XM_015286387, XM_015286508, XM_015286975, XM_015287456, XM_015287818,
XM_015287823, XM_015288597, XM_015288825, XM_015290532, XM_015290534, XM_015290535, XM_015290536, XM_015290537, XM_015290538, XM_015290539, XM_015290540, XM_015290541, XM_015291986, XM_015292700, XM_015293181, XM_015293637, XM_015293750, XM_015294293, XM_015294823, XM_015295360, XM_015295361, XM_015295365, XM_015295366, XM_015295367, XM_015297154,
XM_419777, XM_420237

microRNA: gga-miR-155
